Compounds and their targets, Probes & Drugs
Organism: Homo sapiens

PD091511: ABCB1 (cellular pActivity 5.6)
PD091513: ABCB1 (cellular pActivity 5.6)
PD091549: ABCB1 (cellular pActivity 5.6)
PD091523: ABCB1 (cellular pActivity 5.67)
PD091521: ABCB1 (cellular pActivity 5.7)
PMID25991433-Compound-Q2: ABCB1 (cellular pActivity 5.7)
PD091547: ABCB1 (cellular pActivity 5.75)
PD091515: ABCB1 (cellular pActivity 5.76)
TMF: ABCB1 (cellular pActivity 5.85)
WAY-323625: ABCB1 (cellular pActivity 5.88)
PD091531: ABCB1 (cellular pActivity 5.9)
PD091525: ABCB1 (cellular pActivity 5.92)
PD091519: ABCB1 (cellular pActivity 5.92); DRD2 (cellular pActivity 4.7)
MCT1-IN-3: ABCB1 (cellular pActivity 5.92); SLC16A1 (cellular pActivity 7.09)
PD091539: ABCB1 (cellular pActivity 5.94)
PD218807: ABCB1 (cellular pActivity 6.05)
PD245672: ABCB1 (cellular pActivity 6.05)
PD221738: ABCB1 (cellular pActivity 6.05); ABCC1 (cellular pActivity 5.75)
PD091509: ABCB1 (cellular pActivity 6.07)
PD091503: ABCB1 (cellular pActivity 6.12)
PD092072: ABCB1 (cellular pActivity 6.12)
TTT-28: ABCB1 (cellular pActivity 6.14)
CMS-024-02: ABCB1 (cellular pActivity 6.16)
Ac32Az19: ABCB1 (cellular pActivity 6.17); ABCC1 (cellular pActivity 6.05); ABCG2 (cellular pActivity 8.15)
PD091517: ABCB1 (cellular pActivity 6.32)
PD167275: ABCB1 (cellular pActivity 6.4)
PD091501: ABCB1 (cellular pActivity 6.42)
(R)-Propafenone: ABCB1 (cellular pActivity 6.55)
PD092066: ABCB1 (cellular pActivity 6.71)
AcEGCG: ABCB1 (cellular pActivity 6.75)
PD092068: ABCB1 (cellular pActivity 6.76)
CHEMBL3582155: ABCB1 (cellular pActivity 6.8); ABCG2 (cellular pActivity 6.75); ABCC1 (cellular pActivity 6.36)
Coelenterazine: ABCB1 (cellular pActivity 6.83)
CHEMBL3582149: ABCB1 (cellular pActivity 6.9); ABCC1 (cellular pActivity 6.49); ABCG2 (cellular pActivity 6.45)
PD092070: ABCB1 (cellular pActivity 6.95)
FM04: ABCB1 (cellular pActivity 8.1)
compound 14 [PMID: 30925062]: ABCB1 (competitive inhibitor; biochemical pActivity 5.96; cellular pActivity 6.43); ABCG2 (inhibitor; biochemical pActivity 5.62; cellular pActivity 5.58); ABCC1 (competitive inhibitor; biochemical pActivity 5.3; cellular pActivity 5.9)
voacamine: ABCB1 (inhibitor)
EMOPAMIL: ABCB1 (inhibitor)
CONCANAMYCIN A: ABCB1 (inhibitor)
